Pathway: Metabotropic glutamate receptor group II pathway
Species: Homo sapiens
Database: PANTHER Pathway, Enrichment Map gene sets
Identifier: P00040

Genes (42):
- SNAP23 (synaptosome associated protein 23)
- SNAP25 (synaptosome associated protein 25)
- GNB2 (G protein subunit beta 2)
- GNG10 (G protein subunit gamma 10)
- ADCY10 (adenylate cyclase 10)
- VAMP3 (vesicle associated membrane protein 3)
- GNB4 (G protein subunit beta 4)
- GNB1 (G protein subunit beta 1)
- STX1B (syntaxin 1B)
- GNG4 (G protein subunit gamma 4)
- GNB5 (G protein subunit beta 5)
- GNG11 (G protein subunit gamma 11)
- PRKACB (protein kinase cAMP-activated catalytic subunit beta)
- VAMP8 (vesicle associated membrane protein 8)
- GNAI1 (G protein subunit alpha i1)
- PRKAR1B (protein kinase cAMP-dependent type I regulatory subunit beta)
- GRM3 (glutamate metabotropic receptor 3)
- CACNA1E (calcium voltage-gated channel subunit alpha1 E)
- STX1A (syntaxin 1A)
- GRM2 (glutamate metabotropic receptor 2)
- GNG3 (G protein subunit gamma 3)
- GNAI2 (G protein subunit alpha i2)
- GNAI3 (G protein subunit alpha i3)
- CACNA1B (calcium voltage-gated channel subunit alpha1 B)
- PRKACG (protein kinase cAMP-activated catalytic subunit gamma)
- PRKAR2A (protein kinase cAMP-dependent type II regulatory subunit alpha)
- GNGT2 (G protein subunit gamma transducin 2)
- PRKAR2B (protein kinase cAMP-dependent type II regulatory subunit beta)
- GNG8 (G protein subunit gamma 8)
- VAMP1 (vesicle associated membrane protein 1)
- GNG5 (G protein subunit gamma 5)
- GNAO1 (G protein subunit alpha o1)
- GNAT2 (G protein subunit alpha transducin 2)
- CACNA1A (calcium voltage-gated channel subunit alpha1 A)
- CACNB1 (calcium voltage-gated channel auxiliary subunit beta 1)
- PRKACA (protein kinase cAMP-activated catalytic subunit alpha)
- PRKX (protein kinase cAMP-dependent X-linked catalytic subunit)
- VAMP2 (vesicle associated membrane protein 2)
- GNB3 (G protein subunit beta 3)
- SNAP29 (synaptosome associated protein 29)
- GNG7 (G protein subunit gamma 7)
- PRKAR1A (protein kinase cAMP-dependent type I regulatory subunit alpha)
